# peptide antigen binding (GO:0042605)

Organism: Homo sapiens
Source: miEAA, GO Annotations indirect mature

microRNAs (683):
hsa-miR-7110-3p, hsa-miR-191-5p, hsa-miR-24-3p, hsa-miR-1264, hsa-miR-3191-5p, hsa-miR-1908-5p, hsa-miR-15a-5p, hsa-miR-612, hsa-miR-29b-2-5p, hsa-miR-7156-3p, hsa-miR-2276-5p, hsa-miR-346, hsa-miR-6846-3p, hsa-miR-4793-3p, hsa-miR-4711-5p, hsa-miR-6768-5p, hsa-miR-302b-5p, hsa-miR-548aj-5p, hsa-miR-4488, hsa-miR-24-2-5p, hsa-miR-936, hsa-miR-4428, hsa-miR-5187-5p, hsa-miR-7157-5p, hsa-miR-3136-3p,
hsa-miR-30d-3p, hsa-miR-493-3p, hsa-miR-216a-3p, hsa-miR-769-5p, hsa-miR-6791-3p, hsa-miR-205-3p, hsa-miR-451b, hsa-miR-4306, hsa-miR-186-5p, hsa-miR-1304-5p, hsa-miR-6086, hsa-miR-4270, hsa-miR-6765-3p, hsa-miR-6891-5p, hsa-miR-3148, hsa-miR-30d-5p, hsa-miR-5690, hsa-miR-769-3p, hsa-miR-4780, hsa-miR-8085, hsa-miR-155-5p, hsa-miR-4716-5p, hsa-miR-509-3p, hsa-miR-16-5p, hsa-miR-411-5p,
hsa-miR-502-5p, hsa-miR-136-5p, hsa-miR-6821-5p, hsa-miR-9-5p, hsa-miR-3619-5p, hsa-miR-6771-5p, hsa-miR-3187-3p, hsa-miR-1292-3p, hsa-miR-4697-3p, hsa-miR-6787-3p, hsa-miR-520g-3p, hsa-miR-324-3p, hsa-miR-3133, hsa-miR-640, hsa-miR-192-5p, hsa-miR-22-3p, hsa-miR-5696, hsa-miR-500b-3p, hsa-miR-4636, hsa-miR-4293, hsa-miR-6513-3p, hsa-miR-302a-3p, hsa-miR-548ah-3p, hsa-miR-3672, hsa-miR-627-3p,
hsa-miR-3934-3p, hsa-miR-6728-5p, hsa-miR-595, hsa-miR-5008-5p, hsa-miR-5001-5p, hsa-miR-3928-3p, hsa-miR-4472, hsa-miR-542-3p, hsa-miR-3620-3p, hsa-miR-548ai, hsa-miR-3188, hsa-miR-6509-3p, hsa-miR-6724-5p, hsa-miR-6515-5p, hsa-miR-296-3p, hsa-miR-6127, hsa-miR-3139, hsa-miR-3929, hsa-miR-6837-5p, hsa-miR-6766-5p, hsa-miR-129-2-3p, hsa-miR-3660, hsa-miR-8082, hsa-miR-3154, hsa-miR-30b-3p,
hsa-miR-6821-3p, hsa-miR-6889-5p, hsa-miR-100-5p, hsa-miR-6854-5p, hsa-miR-3652, hsa-miR-4291, hsa-miR-6780b-5p, hsa-miR-6736-3p, hsa-miR-6810-5p, hsa-miR-3135b, hsa-miR-1306-5p, hsa-miR-8485, hsa-miR-3202, hsa-miR-8062, hsa-miR-4434, hsa-miR-30b-5p, hsa-miR-33b-5p, hsa-miR-5195-5p, hsa-miR-326, hsa-miR-4745-5p, hsa-miR-130b-5p, hsa-miR-7-5p, hsa-miR-450b-3p, hsa-miR-100-3p, hsa-miR-7515,
hsa-miR-3147, hsa-miR-761, hsa-miR-6124, hsa-miR-519d-5p, hsa-miR-6773-3p, hsa-miR-6884-5p, hsa-miR-1304-3p, hsa-miR-6857-5p, hsa-miR-205-5p, hsa-miR-3689b-3p, hsa-miR-6778-3p, hsa-miR-128-3p, hsa-miR-873-5p, hsa-miR-4740-3p, hsa-miR-302d-3p, hsa-miR-4723-5p, hsa-miR-330-5p, hsa-miR-4310, hsa-miR-876-5p, hsa-miR-4264, hsa-miR-6721-5p, hsa-miR-589-5p, hsa-miR-5581-5p, hsa-miR-3664-3p, hsa-miR-1193,
hsa-miR-647, hsa-miR-875-3p, hsa-miR-6818-3p, hsa-miR-663a, hsa-miR-615-3p, hsa-miR-6853-5p, hsa-miR-4656, hsa-miR-193b-3p, hsa-miR-6825-5p, hsa-miR-1910-3p, hsa-miR-4323, hsa-miR-30c-5p, hsa-miR-542-5p, hsa-miR-558, hsa-miR-1297, hsa-miR-5694, hsa-miR-10b-3p, hsa-miR-619-5p, hsa-miR-6875-5p, hsa-miR-3160-3p, hsa-miR-3617-3p, hsa-miR-4707-3p, hsa-miR-8060, hsa-miR-4675, hsa-miR-28-5p,
hsa-miR-4524b-3p, hsa-miR-1587, hsa-miR-4696, hsa-miR-183-5p, hsa-miR-4493, hsa-miR-6813-5p, hsa-miR-6877-5p, hsa-miR-6516-5p, hsa-miR-4441, hsa-miR-4738-3p, hsa-miR-103a-2-5p, hsa-miR-1234-3p, hsa-miR-4756-3p, hsa-miR-4260, hsa-miR-3975, hsa-miR-6129, hsa-miR-1260b, hsa-miR-3129-5p, hsa-miR-3689d, hsa-miR-153-5p, hsa-miR-6815-3p, hsa-miR-6870-5p, hsa-miR-548aj-3p, hsa-miR-646, hsa-miR-3661,
hsa-miR-5693, hsa-miR-4481, hsa-miR-6836-3p, hsa-miR-3915, hsa-miR-519d-3p, hsa-miR-6851-3p, hsa-miR-548ba, hsa-miR-362-3p, hsa-miR-2467-5p, hsa-miR-3681-3p, hsa-miR-4524a-3p, hsa-miR-140-3p, hsa-miR-223-3p, hsa-miR-623, hsa-miR-4660, hsa-miR-3074-5p, hsa-miR-628-5p, hsa-miR-520e-3p, hsa-miR-548ao-5p, hsa-miR-139-3p, hsa-miR-152-5p, hsa-miR-95-5p, hsa-miR-8052, hsa-miR-9500, hsa-miR-5189-5p,
hsa-miR-1298-5p, hsa-miR-513b-3p, hsa-miR-6848-3p, hsa-let-7e-5p, hsa-miR-490-3p, hsa-miR-1285-3p, hsa-miR-574-5p, hsa-miR-548s, hsa-miR-3667-5p, hsa-miR-6848-5p, hsa-miR-3180-3p, hsa-miR-7106-5p, hsa-miR-34b-3p, hsa-miR-3622b-3p, hsa-miR-3662, hsa-miR-3199, hsa-miR-1278, hsa-miR-3612, hsa-miR-7152-5p, hsa-miR-6085, hsa-miR-1295a, hsa-miR-6846-5p, hsa-miR-10a-5p, hsa-miR-6883-5p, hsa-miR-940,
hsa-miR-4645-5p, hsa-miR-5003-3p, hsa-miR-4658, hsa-miR-579-3p, hsa-miR-650, hsa-miR-4435, hsa-miR-4537, hsa-miR-6893-5p, hsa-miR-4478, hsa-miR-1255b-5p, hsa-miR-551b-5p, hsa-miR-6756-5p, hsa-miR-548p, hsa-miR-373-3p, hsa-miR-423-3p, hsa-miR-186-3p, hsa-miR-4436a, hsa-miR-1976, hsa-miR-6750-5p, hsa-miR-6762-3p, hsa-miR-6773-5p, hsa-miR-6823-3p, hsa-miR-7107-5p, hsa-miR-4774-3p, hsa-miR-8089,
hsa-miR-93-5p, hsa-miR-5000-3p, hsa-miR-3191-3p, hsa-miR-129-1-3p, hsa-miR-6879-3p, hsa-miR-5186, hsa-miR-6770-5p, hsa-miR-184, hsa-miR-2467-3p, hsa-miR-4530, hsa-miR-510-3p, hsa-miR-6829-3p, hsa-miR-6849-3p, hsa-miR-6785-5p, hsa-miR-383-5p, hsa-miR-6764-5p, hsa-miR-508-5p, hsa-miR-450a-2-3p, hsa-miR-7847-3p, hsa-miR-30a-3p, hsa-miR-6817-3p, hsa-miR-378a-5p, hsa-miR-6856-3p, hsa-miR-626, hsa-miR-4789-5p,
hsa-miR-4670-3p, hsa-miR-296-5p, hsa-miR-4786-5p, hsa-miR-4465, hsa-miR-504-3p, hsa-miR-541-3p, hsa-miR-200c-3p, hsa-miR-6133, hsa-miR-6794-5p, hsa-miR-329-3p, hsa-miR-6805-5p, hsa-miR-200b-3p, hsa-miR-1237-5p, hsa-miR-148b-3p, hsa-miR-3941, hsa-miR-302d-5p, hsa-miR-338-3p, hsa-miR-2392, hsa-miR-26a-5p, hsa-miR-6875-3p, hsa-miR-4447, hsa-miR-3937, hsa-miR-6769b-3p, hsa-miR-377-5p, hsa-miR-6506-5p,
hsa-miR-6895-3p, hsa-miR-3613-3p, hsa-miR-3152-5p, hsa-miR-5047, hsa-miR-4726-3p, hsa-miR-520b-3p, hsa-let-7c-5p, hsa-miR-6720-5p, hsa-miR-6816-5p, hsa-miR-765, hsa-miR-129-5p, hsa-miR-149-3p, hsa-miR-1827, hsa-miR-339-5p, hsa-miR-4716-3p, hsa-miR-383-3p, hsa-miR-4531, hsa-miR-3183, hsa-miR-4297, hsa-miR-520f-3p, hsa-miR-3173-3p, hsa-miR-6797-5p, hsa-miR-4271, hsa-miR-195-5p, hsa-miR-598-3p,
hsa-miR-658, hsa-miR-760, hsa-miR-150-5p, hsa-miR-124-5p, hsa-miR-6798-3p, hsa-miR-4487, hsa-miR-302c-3p, hsa-miR-3938, hsa-miR-222-5p, hsa-miR-4668-5p, hsa-miR-455-3p, hsa-miR-766-3p, hsa-miR-3977, hsa-miR-6829-5p, hsa-miR-6886-3p, hsa-miR-3978, hsa-miR-488-3p, hsa-miR-1299, hsa-miR-5196-5p, hsa-miR-1250-3p, hsa-miR-6882-3p, hsa-miR-17-5p, hsa-miR-6734-5p, hsa-miR-3179, hsa-miR-31-5p,
hsa-miR-215-5p, hsa-miR-5006-3p, hsa-miR-4492, hsa-miR-4443, hsa-miR-3611, hsa-miR-6832-5p, hsa-miR-142-3p, hsa-miR-3192-5p, hsa-miR-199b-3p, hsa-miR-5586-5p, hsa-miR-548j-3p, hsa-miR-4515, hsa-miR-708-5p, hsa-miR-6845-3p, hsa-miR-185-3p, hsa-miR-520d-3p, hsa-miR-520h, hsa-miR-4755-3p, hsa-miR-4734, hsa-miR-548x-5p, hsa-miR-4768-3p, hsa-miR-6873-3p, hsa-miR-5582-5p, hsa-miR-3155b, hsa-miR-665,
hsa-miR-3670, hsa-miR-4706, hsa-miR-1539, hsa-miR-4690-3p, hsa-miR-6860, hsa-miR-6777-5p, hsa-miR-5584-3p, hsa-miR-4510, hsa-miR-636, hsa-miR-1915-3p, hsa-miR-425-3p, hsa-miR-5584-5p, hsa-miR-548ax, hsa-miR-6504-3p, hsa-miR-3192-3p, hsa-miR-193a-3p, hsa-miR-7703, hsa-miR-4663, hsa-miR-6511a-5p, hsa-miR-3175, hsa-miR-4650-5p, hsa-miR-762, hsa-miR-4689, hsa-miR-1224-5p, hsa-miR-4252,
hsa-miR-2114-3p, hsa-miR-642a-5p, hsa-miR-625-5p, hsa-miR-561-3p, hsa-miR-4425, hsa-miR-6499-3p, hsa-miR-1249-5p, hsa-miR-4747-5p, hsa-miR-3151-3p, hsa-miR-30a-5p, hsa-miR-1301-3p, hsa-miR-211-5p, hsa-miR-7154-5p, hsa-miR-4768-5p, hsa-miR-4673, hsa-miR-1248, hsa-miR-1252-3p, hsa-miR-6760-5p, hsa-miR-148a-3p, hsa-miR-4700-3p, hsa-miR-126-3p, hsa-miR-4327, hsa-miR-1292-5p, hsa-miR-152-3p, hsa-miR-124-3p,
hsa-miR-6790-5p, hsa-miR-6790-3p, hsa-miR-6843-3p, hsa-miR-1291, hsa-miR-6130, hsa-miR-185-5p, hsa-miR-335-3p, hsa-miR-1290, hsa-miR-570-5p, hsa-miR-3942-3p, hsa-miR-6731-5p, hsa-miR-33a-5p, hsa-miR-328-3p, hsa-miR-199a-3p, hsa-miR-6501-3p, hsa-miR-6858-5p, hsa-miR-4526, hsa-miR-20b-5p, hsa-miR-101-3p, hsa-miR-335-5p, hsa-miR-3620-5p, hsa-miR-1180-5p, hsa-miR-631, hsa-miR-548aq-3p, hsa-miR-4753-3p,
hsa-miR-548g-5p, hsa-miR-4257, hsa-miR-219b-5p, hsa-miR-6832-3p, hsa-miR-6799-5p, hsa-miR-4779, hsa-miR-4644, hsa-miR-582-5p, hsa-miR-6851-5p, hsa-miR-6754-5p, hsa-miR-6834-5p, hsa-miR-4722-5p, hsa-miR-27a-3p, hsa-miR-2110, hsa-miR-6165, hsa-miR-30e-5p, hsa-miR-6809-3p, hsa-miR-5093, hsa-miR-4778-3p, hsa-miR-4475, hsa-miR-7977, hsa-miR-548ae-3p, hsa-miR-143-5p, hsa-miR-5685, hsa-miR-5703,
hsa-miR-132-5p, hsa-miR-518c-5p, hsa-miR-6512-3p, hsa-miR-3689a-3p, hsa-miR-6786-3p, hsa-miR-1227-5p, hsa-miR-4801, hsa-miR-485-5p, hsa-miR-6780b-3p, hsa-miR-6820-5p, hsa-miR-4649-3p, hsa-miR-6746-5p, hsa-miR-6796-5p, hsa-miR-30e-3p, hsa-miR-1226-5p, hsa-miR-519e-5p, hsa-miR-6128, hsa-miR-4652-5p, hsa-miR-515-5p, hsa-miR-484, hsa-miR-548x-3p, hsa-miR-4704-3p, hsa-miR-34a-3p, hsa-miR-1179, hsa-miR-6780a-5p,
hsa-miR-4796-3p, hsa-miR-6808-5p, hsa-miR-4781-5p, hsa-miR-520a-3p, hsa-miR-6798-5p, hsa-miR-1255a, hsa-miR-6764-3p, hsa-miR-3689c, hsa-miR-1468-3p, hsa-miR-4684-5p, hsa-miR-6775-3p, hsa-miR-4694-3p, hsa-miR-6742-5p, hsa-miR-7162-3p, hsa-miR-1260a, hsa-miR-4723-3p, hsa-miR-5700, hsa-miR-26b-5p, hsa-miR-24-1-5p, hsa-miR-3196, hsa-miR-5695, hsa-miR-3911, hsa-miR-6779-5p, hsa-miR-204-5p, hsa-miR-4511,
hsa-miR-6781-5p, hsa-miR-4433a-3p, hsa-miR-18a-3p, hsa-miR-6823-5p, hsa-miR-4697-5p, hsa-miR-4691-3p, hsa-miR-744-5p, hsa-miR-4755-5p, hsa-miR-1273h-5p, hsa-miR-302b-3p, hsa-miR-3145-5p, hsa-miR-6824-3p, hsa-miR-548aw, hsa-miR-495-5p, hsa-miR-6840-3p, hsa-miR-148a-5p, hsa-miR-4749-5p, hsa-miR-6755-5p, hsa-miR-5692a, hsa-miR-4498, hsa-miR-20a-5p, hsa-miR-3155a, hsa-miR-218-5p, hsa-miR-4725-3p, hsa-miR-588,
hsa-miR-7160-5p, hsa-miR-3135a, hsa-miR-4302, hsa-miR-141-5p, hsa-miR-4516, hsa-miR-3187-5p, hsa-miR-5088-5p, hsa-miR-6876-5p, hsa-miR-27b-3p, hsa-miR-597-3p, hsa-miR-4701-5p, hsa-miR-4263, hsa-miR-576-5p, hsa-miR-3065-3p, hsa-miR-200a-3p, hsa-miR-6864-3p, hsa-miR-603, hsa-miR-5197-3p, hsa-miR-7111-5p, hsa-miR-3126-5p, hsa-miR-6878-3p, hsa-miR-6513-5p, hsa-miR-4496, hsa-miR-3167, hsa-miR-10b-5p,
hsa-miR-188-5p, hsa-miR-15b-5p, hsa-miR-4316, hsa-miR-4797-5p, hsa-miR-449b-3p, hsa-miR-586, hsa-miR-548c-3p, hsa-miR-4690-5p, hsa-miR-5698, hsa-miR-4534, hsa-miR-6500-3p, hsa-miR-6847-5p, hsa-miR-6822-5p, hsa-miR-8059, hsa-miR-532-3p, hsa-miR-3144-5p, hsa-miR-7160-3p, hsa-miR-7114-3p, hsa-miR-197-3p, hsa-miR-372-3p, hsa-miR-4728-5p, hsa-miR-3189-3p, hsa-miR-3691-3p, hsa-miR-4772-3p, hsa-miR-6833-3p,
hsa-miR-4685-5p, hsa-miR-181a-2-3p, hsa-miR-4471, hsa-miR-92b-5p, hsa-miR-544b, hsa-miR-3614-5p, hsa-miR-1224-3p, hsa-miR-6866-3p, hsa-miR-6876-3p, hsa-miR-7155-3p, hsa-miR-491-5p, hsa-miR-604, hsa-miR-4476, hsa-miR-4267, hsa-miR-7851-3p, hsa-miR-556-5p, hsa-miR-4285, hsa-miR-520c-3p, hsa-miR-21-5p, hsa-miR-767-5p, hsa-miR-99a-5p, hsa-miR-548f-5p, hsa-miR-6757-5p, hsa-miR-323b-3p, hsa-miR-4430,
hsa-miR-4772-5p, hsa-miR-214-3p, hsa-miR-3622a-3p, hsa-miR-6828-5p, hsa-miR-671-5p, hsa-miR-5089-5p, hsa-miR-711, hsa-miR-302e, hsa-miR-6800-3p, hsa-miR-22-5p, hsa-miR-3180, hsa-miR-6787-5p, hsa-miR-6733-3p, hsa-miR-596, hsa-miR-6126, hsa-miR-4741, hsa-miR-1246, hsa-miR-194-3p, hsa-miR-605-3p, hsa-miR-122-5p, hsa-miR-593-3p, hsa-miR-3692-3p, hsa-miR-548am-3p, hsa-miR-3151-5p, hsa-miR-6892-3p,
hsa-miR-654-5p, hsa-miR-4731-3p, hsa-miR-664b-3p, hsa-miR-4698, hsa-miR-92a-3p, hsa-miR-548ag, hsa-miR-106b-5p, hsa-miR-6890-3p
